Organism: Homo sapiens
Source: GenCC gene-disease validity submissions

Genes (1):
- GNAI1 (G protein subunit alpha i1): strong (autosomal dominant, Labcorp Genetics (formerly Invitae)) PMID:28135719 PMID:31164858; moderate (autosomal dominant, G2P) PMID:33473207 PMID:34819662; strong (autosomal dominant, Broad Center for Mendelian Genomics) PMID:28135719 PMID:33473207; strong (autosomal dominant, PanelApp Australia) PMID:28135719 PMID:33473207

Disease: neurodevelopmental disorder with hypotonia, impaired speech, and behavioral abnormalities
Identifier: MONDO:0859243
